SFMBT1 (Scm like with four mbt domains 1)
Homo sapiens, TransmiR v3, ChIP-seq

Level 2: binding at a promoter supported by high-throughput data (1):
- hsa-mir-4485
